# NikR iModulon

Organism: Escherichia coli K-12 MG1655
Source: iModulonDB, dataset precise278
Method: independent component analysis of an RNA expression compendium
Expression variance explained: 0.00%

Member genes:
- yafC (b0208): putative LysR family transcriptional regulator YafC [Transcription]
- nikA (b3476): Ni(2(+)) ABC transporter periplasmic binding protein [Amino acid transport and metabolism]
- nikB (b3477): Ni(2(+)) ABC transporter membrane subunit NikB [Inorganic ion transport and metabolism]
- nikC (b3478): Ni(2(+)) ABC transporter membrane subunit NikC [Inorganic ion transport and metabolism]
- nikD (b3479): Ni(2(+)) ABC transporter ATP binding subunit NikD [Inorganic ion transport and metabolism]
- nikE (b3480): Ni(2(+)) ABC transporter ATP binding subunit NikE [Inorganic ion transport and metabolism]

Regulator: NikR
Function: Nickel homeostasis
Category: Metal Homeostasis
Overlap with the known regulon: precision 83%, recall 83%
